# structural constituent of bone

Organism: Homo sapiens
Source: Gene Ontology annotations
Aspect: molecular function
Evidence codes: IBA biological aspect of ancestor; IEA electronic annotation; ISS sequence or structural similarity; NAS non-traceable author statement; TAS traceable author statement

The action of a molecule that contributes to the structural integrity of bone.

Genes annotated directly (2):
- BGLAP (bone gamma-carboxyglutamate protein): enables, NAS PMID:12467198; ISS; IBA; IEA
- MGP (matrix Gla protein): enables, TAS PMID:9916809

Identifier: GO:0008147
Parent terms: is a structural molecule activity
